Organism: Homo sapiens
Source: Enrichr library Rare Diseases AutoRIF ARCHS4 Predictions
Set type: genes associated with a disease
Resource: https://amp.pharm.mssm.edu/geneshot/

Genes (200):
PRKDC, SBF1, PKD1P1, GTF2IP4, LMNB1, DAZAP1, UBTF, EHMT2, UBA1, NUMA1, CHERP, TNPO2, TCF3, SSRP1, PRPF19, CAPRIN1, CBX2, ZBTB12, EIF4G1, PLCG1, MCM3AP, SRRT, PRRC2B, MCM2, HUWE1,
LARP1, DHX37, NELFB, GATAD2A, CABIN1, LIG1, TKT, AP3D1, ILF3, FADS2, MTOR, HIRA, ATN1, HNRNPU, SCRIB, SFPQ, NUP188, ANAPC2, PSMD3, LMNB2, SCAF1, TAOK2, ARHGAP35, SETD1A, POLD1,
PTMS, HNRNPA2B1, SPAG5, SUPT6H, DVL3, INTS1, ASPM, TBCD, FUS, DHX9, SRCAP, RPTOR, PRPF8, INPPL1, MCM3, SF3A2, RAI1, PRR12, NCAPD3, NOP9, PRRC2A, NSD2, NUP205, CAD, EP400,
DIDO1, UBQLN4, C1QL1, SRRM2, POM121, TRIM28, CPSF7, SYMPK, ABL1, PPP5C, VARS1, HDGF, SMC4, WNK1, KDM3B, KIFC1, STRN4, ESPL1, DDX54, GTF3C1, RP11-958N24.1, UPF1, SMG5, SOX8, PRCC,
GCN1, UBAP2L, SEC16A, CNOT3, HNRNPL, YBX1, KPNB1, MTCL2, DCAF15, CCAR2, ATXN2L, PARP1, PTPRS, MAZ, FBXL19, SMARCA4, LRIG1, U2AF2, YLPM1, MCM7, REPIN1, SLC4A2, NDOR1, NONO, CBS,
H2AX, TCF20, MYBBP1A, MDC1, KMT2B, PHRF1, SMARCD1, NUP153, TICRR, NEURL4, CNOT1, ACIN1, NSD1, EIF3B, BAG6, GANAB, KDM5C, SREBF2, CLUH, MCM5, ZNF592, EEF2, SP1, TMPO, NACC1,
DYNC1H1, URB1, RAVER1, SEPTIN9, SF3B3, ERF, ZC3H7B, POLR2A, SMPD4, MTA1, SMC1A, FOXM1, HNRNPAB, SENP3, GTF2I, SF1, NCAPD2, HCFC1, RNF40, CKAP5, MYBL2, TAF15, MCM4, PTBP1, JRK,
CHD4, HTT, NCOR2, BLTP2, WDR5, KHSRP, SPINDOC, RCC2, BCR, CARM1, ACACA, SLC7A1, ANKRD52, HNRNPUL1, NUP210, INCENP, XPO1, PCNX3, MTSS2, DDX11, E2F1, TRRAP, TOPBP1, UBR4, SNRNP200

Gene set: Chromosome 1 monosomy 1p
